Therapeutic Target Database, successful target

Drugs by highest clinical status
Approved: Prolastin (inhibitor)
Phase 2: ONO-3307 (modulator); SRD-441 (inhibitor)
Phase 1: AZD-2551 (inhibitor)
Discontinued in Phase 1: AZD-3342 (modulator); Aprosulate sodium (modulator)
Terminated: EP-2060 (inducer); CEP-431 (inhibitor); WY-48989 (modulator); ALP-242 (modulator)


Target: Protease unspecific (PRO)
